# fructose:sodium symporter activity

Organism: Bos taurus
Source: Gene Ontology annotations
Aspect: molecular function
Evidence codes: IBA biological aspect of ancestor; IEA electronic annotation; ISS sequence or structural similarity

Enables the transfer of a solute or solutes from one side of a membrane to the other according to the reaction: D-fructose(out) + Na+(out) = D-fructose(in) + Na+(in).

Genes annotated directly (1):
- SLC5A10 (solute carrier family 5 member 10): enables, ISS; IBA; IEA

Identifier: GO:0140930
Parent terms: is a fructose transmembrane transporter activity; is a carbohydrate:monoatomic cation symporter activity; is a solute:sodium symporter activity
